Gene set: Ceramide (d18:1/18:0)
Species: Homo sapiens
Database: Harmonizome dataset HMDB Metabolites of Enzymes
Link: http://www.hmdb.ca/metabolites/HMDB04950
Set type: metabolite
Association: protein-metabolite associations by manual literature curation
Measurement: association by literature curation

Genes (68):
- ABCA7 (ATP binding cassette subfamily A member 7)
- ACER1 (alkaline ceramidase 1)
- ACER2 (alkaline ceramidase 2)
- ASAH1 (N-acylsphingosine amidohydrolase 1)
- ASAH2 (N-acylsphingosine amidohydrolase 2)
- ASAH2B (N-acylsphingosine amidohydrolase 2B)
- B3GALT5 (beta-1,3-galactosyltransferase 5)
- B3GNT5 (UDP-GlcNAc:betaGal beta-1,3-N-acetylglucosaminyltransferase 5)
- CD1A (CD1a molecule)
- CD1B (CD1b molecule)
- CD1C (CD1c molecule)
- CD1D (CD1d molecule)
- CD1E (CD1e molecule)
- CERK (ceramide kinase)
- CERS1 (ceramide synthase 1)
- CERS5 (ceramide synthase 5)
- CERT1 (ceramide transporter 1)
- CPTP (ceramide-1-phosphate transfer protein)
- ENPP7 (ectonucleotide pyrophosphatase/phosphodiesterase 7)
- GALC (galactosylceramidase)
- GBA1 (glucosylceramidase beta 1)
- GBA2 (glucosylceramidase beta 2)
- GBGT1 (globoside alpha-1,3-N-acetylgalactosaminyltransferase 1 (FORS blood group))
- GLTP (glycolipid transfer protein)
- GLTPD2 (glycolipid transfer protein domain containing 2)
- GM2A (ganglioside GM2 activator)
- GPAA1 (glycosylphosphatidylinositol anchor attachment 1)
- KLRB1 (killer cell lectin like receptor B1)
- LBP (lipopolysaccharide binding protein)
- LCT (lactase)
- NPC2 (NPC intracellular cholesterol transporter 2)
- NSMAF (neutral sphingomyelinase activation associated factor)
- PIGA (phosphatidylinositol glycan anchor biosynthesis class A)
- PIGB (phosphatidylinositol glycan anchor biosynthesis class B)
- PIGC (phosphatidylinositol glycan anchor biosynthesis class C)
- PIGF (phosphatidylinositol glycan anchor biosynthesis class F)
- PIGG (phosphatidylinositol glycan anchor biosynthesis class G (EMM blood group))
- PIGH (phosphatidylinositol glycan anchor biosynthesis class H)
- PIGK (phosphatidylinositol glycan anchor biosynthesis class K)
- PIGL (phosphatidylinositol glycan anchor biosynthesis class L)
- PIGM (phosphatidylinositol glycan anchor biosynthesis class M)
- PIGN (phosphatidylinositol glycan anchor biosynthesis class N)
- PIGO (phosphatidylinositol glycan anchor biosynthesis class O)
- PIGP (phosphatidylinositol glycan anchor biosynthesis class P)
- PIGQ (phosphatidylinositol glycan anchor biosynthesis class Q)
- PIGS (phosphatidylinositol glycan anchor biosynthesis class S)
- PIGT (phosphatidylinositol glycan anchor biosynthesis class T)
- PIGU (phosphatidylinositol glycan anchor biosynthesis class U)
- PIGV (phosphatidylinositol glycan anchor biosynthesis class V)
- PIGW (phosphatidylinositol glycan anchor biosynthesis class W)
- PIGX (phosphatidylinositol glycan anchor biosynthesis class X)
- PIGY (phosphatidylinositol glycan anchor biosynthesis class Y)
- PIGZ (phosphatidylinositol glycan anchor biosynthesis class Z (Gwada blood group))
- PLEKHA8 (pleckstrin homology domain containing A8)
- PLEKHA8P1 (pleckstrin homology domain containing A8 pseudogene 1)
- PLPP1 (phospholipid phosphatase 1)
- PLPP2 (phospholipid phosphatase 2)
- PLPP3 (phospholipid phosphatase 3)
- SGMS1 (sphingomyelin synthase 1)
- SGMS2 (sphingomyelin synthase 2)
- SGPL1 (sphingosine-1-phosphate lyase 1)
- SMPD1 (sphingomyelin phosphodiesterase 1)
- SMPD2 (sphingomyelin phosphodiesterase 2)
- SMPD3 (sphingomyelin phosphodiesterase 3)
- SMPD4 (sphingomyelin phosphodiesterase 4)
- SPHK1 (sphingosine kinase 1)
- UGCG (UDP-glucose ceramide glucosyltransferase)
- UGT8 (UDP glycosyltransferase 8)
